# RNR4

Organism: Saccharomyces cerevisiae
Source: YeastEnrichr library PPI Hubs BioGRID 2018
Set type: interaction partners of the named gene

Genes (55):
MMS22 CTH1 WTM1 CMR1 KSP1 PRP40 NFT1 MIY2 IKS1 DIF1 RNR2 MLP1 RNR4 PKH3 BNI1 FMP48 KAP122 HSP104 TIS11 SRP1 WWM1 TIF4631 CTK2 SSA1 RNF41
SPT10 CMK1 KKQ8 UBC RNR1 DHH1 URN1 HSP82 UBE2I PSK2 SPT21 SET2 ASF1 RPN10 KAP95 PHO85 ESA1 YKR104W RPN11 NAB2 ESS1 ISR1 WTM2 BFR1 SSB2
HUG1 KSS1 RPN1 UBP10 RAD6
